# thrombospondin receptor activity

Organism: Bos taurus
Source: Gene Ontology annotations
Aspect: molecular function
Evidence codes: IBA biological aspect of ancestor; IEA electronic annotation

Combining with thrombospondin and transmitting the signal to initiate a change in cell activity.

Genes annotated directly (2):
- CD47 (CD47 molecule): enables, IEA; IBA
- SDC4 (syndecan 4): enables, IBA; IEA

Identifier: GO:0070053
Parent terms: is a signaling receptor activity
